Familial interstitial fibrosis
Homo sapiens, Enrichr library Rare Diseases AutoRIF Gene Lists

Set type: genes associated with a disease
Resource: https://amp.pharm.mssm.edu/geneshot/

Genes (133):
PAH, RXFP1, ABCA3, LGALS3, TNF, CAV3, IL18, PARN, TCF3, ROCK1, MYH7, DKK1, TTPA, CASP3, TWIST1, REN, SMAD2, FAS, PDGFD, EGFR, TIMP2, CASP1, TIMP1, WNT10A, BMP4,
NLRP3, ZEB1, NKX2-1, CD44, PDGFRB, MYBPC3, CCL5, CCS, HGF, EPCAM, TGFB1, PCNA, KLHL27, WNT7B, PKD2, CCN2, MMP2, BLM, NOTCH1, AGTR2, PIP, OSM, FGF2, COIL, SFTPC,
SMAD3, NPHP4, ANG, FOS, TGFB2, TNN, ACTA2, TXNIP, CXCL1, CD68, CTNNB1, S100A4, LIF, ACE, TOLLIP, PKHD1, SNAI2, NFE2L2, MYC, HEBP1, GPI, FGFR1, CCN1, POSTN, SRC,
HP, CD34, SFTPA2, TEC, CAST, WNT5A, TLR2, GREM1, MARCO, NRK, MTOR, EGF, PAX2, CRP, GSK3B, EGR1, HBEGF, NOX4, TPM3, PRKAG2, CD14, SFTPB, AIP, MAL, NOTCH3,
MMP9, UMOD, SMAD7, RHOA, KL, MUC5B, AKT1, TERT, MAF, NPHP1, IL1B, MUC1, CD4, BAX, TNNT2, TLR4, CCL2, MMP1, SFTPA1, STAR, SRI, ARHGEF1, BAD, STAT3, S100A6,
MYH6, RTEL1, KIT, ROCK2, BMP7, SNAI1, RHO, TG
